Organism: Mus musculus
Source: Alliance of Genome Resources disease annotations
Evidence codes: IEA electronic annotation

Associated genes (1):
- Edn1 (endothelin 1): marker via orthology, IEA based on EDN1 (Hsa)

Disease: chronic rhinitis
A rhinitis which is persistent and long-lasting. It may occur with diseases such as syphilis, tuberculosis, rhinoscleroma, rhinosporidiosis, leishmaniasis, blastomycosis, histoplasmosis, and leprosy, all of which are characterized by the formation of inflamed lesions (granulomas) and the destruction of soft tissue, cartilage, and bone. Chronic rhinitis causes nasal obstruction, pus-filled discharge from the nose, and frequent bleeding.
Identifier: DOID:8252
Parent terms: is a rhinitis
